Organism: Homo sapiens
Source: Enrichr library DisGeNET
Set type: genes associated with a disease
Resource: https://www.disgenet.org

Genes (22):
AP3B1, CXCL8, ERVK-20, ERVW-1, FOXP3, GORASP1, HLA-B, HLA-DRB1, HPS1, ICAM2, IL2RA, IL33, IL6, ISG20, ITGB3, RBM45, RELA, SYT1, THBS1, TNF, VCAM1, WNK1

Gene set: Hemorrhagic Fever with Renal Syndrome
